Phenotype: Hydatidiform mole
Species: Homo sapiens
Database: Human Phenotype Ontology gene annotations
Description: Hydatidiform mole (HM) is an aberrant human pregnancy with absence of, or abnormal embryonic development, hydropic degeneration of chorionic villi, and excessive proliferation of the trophoblast.
Identifier: HP:0032192
Parent terms: is a Abnormalities of placenta or umbilical cord

Genes with this phenotype in their diseases (4):
- MEI1 (meiotic double-stranded break formation protein 1): hydatidiform mole, recurrent, 3 (OMIM:618431, 2/2)
- KHDC3L (KH domain containing 3 like, subcortical maternal complex member): hydatidiform mole, recurrent, 2 (OMIM:614293, 3/3)
- NLRP7 (NLR family pyrin domain containing 7): hydatidiform mole, recurrent, 1 (OMIM:231090, 5/5)
- TOP6BL (TOP6B like initiator of meiotic double strand breaks): hydatidiform mole, recurrent, 4 (OMIM:618432, 2/2)
